GO term: 2 iron, 2 sulfur cluster binding
Species: Aspergillus nidulans FGSC A4
Database: Gene Ontology annotations
Description: Binding to a 2 iron, 2 sulfur (2Fe-2S) cluster; this cluster consists of two iron atoms, with two inorganic sulfur atoms found between the irons and acting as bridging ligands.
Identifier: GO:0051537
Synonyms: 2 Fe 2 S cluster binding; 2 iron, 2 sulphur cluster binding; 2Fe-2S cluster binding; diiron disulfide cluster binding; diiron disulphide cluster binding; iron-sulfur cluster 2Fe-2S binding
Parent terms: is a iron-sulfur cluster binding
Aspect: molecular function
Evidence codes: IBA biological aspect of ancestor; IEA electronic annotation; ISS sequence or structural similarity

Genes annotated directly (4):
- ANIA_03296 (Rieske (2Fe-2S) protein): enables, IBA; IEA
- ANIA_04655 (putative iron-sulfur cofactor synthesis protein (Isu1)): enables, IBA; IEA
- ANIA_07567 (PICOT family protein): enables, IBA; IEA
- hxA (xanthine dehydrogenase hxA): enables, IEA; ISS

Genes annotated directly: enables, IEA (18):
- ANIA_10836 (putative iron-sulfur cluster-binding protein)
- ANIA_07364 (Rieske)
- ANIA_10493 (uncharacterized protein)
- dre2
- sdh2 (succinate dehydrogenase iron-sulfur protein subunit SDH2)
- ANIA_11366 (uncharacterized protein)
- rip1 (ubiquinol--cytochrome-c reductase catalytic subunit RIP1)
- ANIA_03686 (uncharacterized protein)
- ANIA_06756 (aromatic ring-hydroxylating oxygenase subunit alpha)
- ANIA_07752 (ferrochelatase HEM15)
- ANIA_08656 (aromatic ring-hydroxylating oxygenase subunit alpha)
- ANIA_05797 (inositol polyphosphate kinase VIP1)
- niiA (nitrite reductase niiA)
- ANIA_04304 (monothiol glutaredoxin GRX5)
- ANIA_06639 (putative 2-methylcitrate dehydratase mcdB)
- cox15 (cytochrome c oxidase assembly protein cox15)
- nfr1 (protein aifA)
- ANIA_10842 (RHO alpha subunit C-terminal catalytic domain-containing protein)

Genes annotated directly: enables, IBA (4):
- ANIA_01986 (ferroxidase)
- ANIA_05953 (HesB/IscA family protein)
- ANIA_06643 (biotin synthase)
- isa1 (Fe-binding Fe/S cluster assembly protein ISA1)
